Beta oxidation of decanoyl-CoA to octanoyl-CoA-CoA
Rattus norvegicus, Reactome, Enrichment Map gene sets

Identifier: R-RNO-77346.1
Note: members projected from human orthologs

Genes (6):
- Acadm (acyl-CoA dehydrogenase medium chain)
- Echs1 (enoyl-CoA hydratase, short chain 1)
- Hadh (hydroxyacyl-CoA dehydrogenase)
- Hadha (hydroxyacyl-CoA dehydrogenase trifunctional multienzyme complex subunit alpha)
- Hadhb (hydroxyacyl-CoA dehydrogenase trifunctional multienzyme complex subunit beta)
- Mecr (mitochondrial trans-2-enoyl-CoA reductase)
